# regulation of CD4-positive, alpha-beta T cell activation

Organism: Rattus norvegicus
Source: Gene Ontology annotations
Aspect: biological process
Evidence codes: ISO sequence orthology

Any process that modulates the frequency, rate or extent of CD4-positive, alpha-beta T cell activation.

Genes annotated directly (1):
- Ager (advanced glycosylation end product-specific receptor): involved in, ISO

Further genes annotated to more specific terms (75):
Anxa1, Ap3b1, Arg2, Ascl2, Bcl6, Brd2, Brd4, Cbfb, Ccl19, Cd160, Cd274, Cd44, Cd55, Cd69, Cd81, Cd83, Ep300, Foxp3, Gata3, Gimap5, Gpr65, Hlx, Hmgb1, Il18, Il2,
Il23a, Il27, Il2rg, Il4, Il4r, Il6, Irgm, Jak3, Kcnk18, Klhl25, Lgals1, Lgals5, Lgals9, Loxl3, Malt1, Mir301a, Mir326, Nckap1l, Nfkbid, Nfkbiz, Nlrp3, Opa1, Pf4, Prkcq, Prkcz,
Rara, Rc3h1, Rc3h2, Ripk2, RT1-Da, RT1-Db1, Runx1, Runx3, Sash3, Sh3rf1, Shb, Smad7, Socs1, Socs5, Stat5a, Tarm1, Tbx21, Tgfbr2, Tnfsf18, Tnfsf4, Twsg1, Vsir, Xcl1, Zbtb7b, Zc3h12a

Identifier: GO:2000514
Parent terms: is a regulation of alpha-beta T cell activation
Regulates: regulates CD4-positive, alpha-beta T cell activation
Child terms with annotated genes: regulation of CD4-positive, alpha-beta T cell differentiation (60); regulation of CD4-positive, alpha-beta T cell costimulation (2); negative regulation of CD4-positive, alpha-beta T cell activation (36); positive regulation of CD4-positive, alpha-beta T cell activation (42); regulation of T-helper 1 cell activation (1); regulation of CD4-positive, alpha-beta T cell proliferation (13); regulation of T-helper 2 cell activation (2)
